Organism: Homo sapiens
Source: ChEA3 tissue library, all tissues
Content: genes co-expressed with the factor in samples of this tissue

Co-expressed genes (300):
TAS2R2, FOXI2, LDHAL6EP, CTB-95D12.1, RP11-707M1.1, RP11-299H22.3, AC022153.1, RP11-481N16.1, RHBDF1P1, RP1-223H12.5, AC107081.1, ACTRT2, CBX1P3, AC104297.1, CFAP161, SVIL2P, GAPDHP46, API5P2, THEM5, SPATA8, RP11-297B17.2, UBTFL8, ZBTB26, BTF3P8, RPS7P15,
C4orf51, TRHDE, SMOX, RP5-1115A15.2, RP11-458I7.1, RP11-23J18.1, SPHAR, ZNF724, SLC22A12, RPL7P8, AC012066.1, RELL2, DNAAF6, FRMD3, ST13P12, TPTE2P5, RP11-432N13.2, ZNF275, CCDC158, MRPS21P7, TARDBPP2, EIF3IP1, MAP2K1P1, MRPS21P8, RP5-1107A17.2,
CHMP6, AL356053.1, DIO2, SMIM8, SPX, CACNG2, MYO1H, DZIP1, ALOX12, GGTA1P, RPL3P3, SPOCD1, ACADL, CLDN14, KY, RNASEH1P2, CDC27P1, PF4, PTPN18, RP11-356C4.6, RP11-390P2.2, TMEM140, PLEKHA8P1, ADGRE4P, PCTP,
BRCA2, CNOT6LP1, RANBP3, KAT2B, OR6R2P, RP11-536C10.1, GCFC2, AK4P4, AC109631.1, RP11-492I2.1, DGKK, ZC3HAV1L, RP11-50E11.2, MARCKS, RP3-522J7.5, PTCRA, NUP62CL, CDK1, CLHC1, CH17-53B9.2, BEND3, KLF17P1, RP1-131F15.2, CENPL, GRAP2,
RP11-348H3.2, AC009237.8, SEC63, GALNTL5, INPP5A, INSL6, PEDS1, ZNF766, TARM1, PTGS1, SYNC, SNAPC3, PIGF, POU2AF3, AFG1L, SRSF8, MARCHF6, TTC34, GLI2, AKAP19, KLHL2, AOX2P, PON2, CCDC7, ITGA2B,
BLMH, CXCL16, RP11-80I15.1, AC097713.5, SLC25A43, ADAMTS16, SELP, AC063976.7, RPA2, RP11-533K11.1, MFAP1P1, DCUN1D4, SSUH2, RP11-466F5.6, IFT38, ABCB11, CRPPA, KRTAP5-11, RP11-177B4.1, NDE1P2, OST4, ORC1, MKRN2OS, SBSPON, RP11-453N18.1,
OCM, RP1-97D16.1, GABRR3, GAL3ST1, SH3RF1, CIDECP1, IGHVII-28-2, TUBA8, RP13-395E19.4, SMIM5, TMEM250, ZUP1, ADAMTSL5, PCYT1B, FAM90A12, RP11-15H20.8, MAX, CFAP97, MPPED2, CXCR2P1, RPL21P135, KCNA7, TTBK2, KIF15, RP11-99A14.1,
JADE1, CTD-2521M24.13, HTATIP2, OR10V3P, TMEM91, DNM1P51, CROCCP3, VSIG2, ABCA6, IPO8, OR2C3, FKBP4P1, PRKG1, RPL18AP7, ZC3HC1, BAD, TBC1D24, RANBP17, PTPRZ1, ADD2, SRSF6, AC092933.4, PATE2, RP11-231E6.3, MYO9A,
SLC17A5, TVP23CP2, GUCY1B1, DOK6, CTB-50L17.14, RP11-665C16.1, ODAD4, NT5C3A, DNAJC18, BBS10, SH3BGRL2, DHX32, METTL14, RP11-437B10.1, PRDX3P1, RAB4A, TRAPPC11, RP11-365D9.1, RUFY1, ARAF, ACOXL, EGR1, AP4S1, TOX3, ATP8A2P1,
CCDC30, ZNF214, SH3TC2, SLCO4C1, RP11-52B19.10, PKHD1L1, HNRNPA1P29, OTP, RP11-646I6.3, PF4V1, AP002884.2, PNPLA1, ABCD3, DYRK2, RP11-1070A24.1, GLIPR1L1, LPAL2, ZSWIM7, RP11-272L13.4, CA2, SLC14A2, RP11-718B12.5, DDX11L9, ABRA, EPHB2,
DDX11L10, CCDC126, CTC-830E23.1, AP000687.1, MAP3K7CL, TATDN2P1, DMP1, AL365202.1, AP1B1P1, MPHOSPH9, AC016292.3, HSPE1P9, MCF2, LINC02898, HPS1, RP11-492D6.3, ZNF292, GRM3, ZNF208, CNN2P1, ABCA8, POP1, CEACAM22P, ODR4, TRIB2,
UBE2W, ACRBP, BEST2, HMGN2P25, SUGP1, ZNF608, BUB3P1, OPRD1, HMGB1P26, ARHGAP18, FAM8A1, ADIPOR1, RP11-52B19.1, RP11-484L7.2, RP11-386G11.11, HNRNPA1P15, RGS10, VENTXP4, GPR108, NDUFS2, RP11-49K24.5, AC002429.5, PRR13P2, SMC4, JAM3

Transcription factor: TAL2 (TAL bHLH transcription factor 2)
